Organism: Homo sapiens
Source: Orphanet rare diseases and associated genes

Associated genes (1):
- TRPS1 (transcriptional repressor GATA binding 1): disease-causing germline mutation(s)

Disease: Trichorhinophalangeal syndrome type 1
A rare multiple congenital anomalies syndrome characterized by short stature, sparse and depigmented scalp hair, typical facial characteristics (broad eyebrows, especially the medial portion, broad nasal ridge and tip, underdeveloped nasal alae, long philtrum, thin upper lip vermilion, and protruding ears), and limb anomalies (brachydactyly, short metacarpals and metatarsals, cone-shaped phalangeal epiphyses, dystrophic nails, and hip dysplasia).
Identifier: ORPHA:77258
Parent terms: is a Trichorhinophalangeal syndrome
